Organism: Homo sapiens
Source: Enrichr library PFOCR Pathways 2023
Set type: genes read from a pathway figure of a published paper
Resource: https://pfocr.wikipathways.org/

Genes (37):
ARL5B, ARRDC4, CYLD, DAPK1, DDX6, DDX60, DHX29, FBXW7, HDAC6, IRF1, IRF3, IRF7, LRRC25, MAVS, NLRC5, RIOK3, RNF122, RNF123, RNF125, RNF135, SARS1, SSB, STAT4, TRAF3, TRIM13,
TRIM25, TRIM38, TRIM4, TRIM40, TRIM65, UBE2D3, USP14, USP15, USP21, USP3, USP4, ZCCHC3

Set: PMC6906418 F1
Study: PMC6906418
